# peptide-methionine (R)-S-oxide reductase activity

Organism: Canis lupus familiaris
Source: Gene Ontology annotations
Aspect: molecular function
Evidence codes: IBA biological aspect of ancestor; IEA electronic annotation

Catalysis of the reaction: L-methionyl-[protein] + [thioredoxin]-disulfide + H2O = L-methionyl-(R)-S-oxide-[protein] + [thioredoxin]-dithiol.

Genes annotated directly (3):
- MSRB2 (methionine sulfoxide reductase B2): enables, IEA; IBA
- MSRB3 (methionine sulfoxide reductase B3): enables, IEA; IBA
- MSRB1 (methionine sulfoxide reductase B1): enables, IEA; IBA

Identifier: GO:0033743
Synonyms: protein-methionine-R-oxide reductase activity
Parent terms: is a oxidoreductase activity, acting on a sulfur group of donors, disulfide as acceptor; is a catalytic activity, acting on a protein
